Organism: Homo sapiens
Source: ChEA3 tissue library, brain
Content: genes co-expressed with the factor in samples of this tissue

Co-expressed genes (300):
DDX6, MAP2, ASH1L, DCC, DNAH7, KMT2E, PTPRS, FAT3, KIDINS220, KIF1B, UBR4, ZNF532, AKT3, RP11-456P18.2, AFDN, WDFY3, DDX17, RP11-132E11.4, GPRASP3P1, TCP10L3, HERC1, TNIK, TBC1D8B, KMT2C, ZKSCAN1,
ARHGAP21, CHD9, WDR26, ADGRL3, CHD2, PCM1, VPS13C, ALMS1, ANKRD36BP2, SULT1B1, CLASP2, DCHS2, MACF1, TANC2, OGA, TRIP12, BLOC1S6, DNAH6, LRRC7, BTBD8, UBR3, NR2C2, TULP4, ZBTB37, EML2,
BLTP1, DGKB, SPAG9, SMARCC2, ABI2, ATP7B, RFX4, TTC3, NF1, CSRNP3, ARL10, ERC1, NCAM1, DST, EPHA6, UBXN7, CTD-2138O14.1, ATP9B, CACNA1E, ASTN2, AFF4, FMNL2, TAOK1, MEIS2, NEDD4,
DOP1A, RIMBP3, SCAF8, ZNF609, ARHGEF12, DMXL2, NFAT5, LRP1B, KIF21B, SOCS2P1, RP11-3M1.3, TMEM45A, BRAF, CLASP1, AKAP11, PEG3, CIMAP1A, ZSWIM6, IGF1R, BIRC6, VANGL2, SLC8A1, KLHL24, SPEN, UBR5,
NBEA, TTN, MAP4K4, KMT2D, PCNX1, RP11-807E13.2, GXYLT1P3, DYNC1H1, USP32, PTK2, SLC4A8, PDE10A, ADGRB3, CEP170, RAPGEF6, AMY2B, PALM2AKAP2, GATAD2B, PRRC2B, ZNF483, CACNA1H, NEO1, HECTD4, THSD7A, SETD5,
RPL39P29, ZMIZ1, TMSB4XP6, MYEF2, RALGAPA1, SMG1P1, ZNF727, ANK2, SCN3A, FTO, SBF2, KCNH8, ANKRD36, EXOC6B, STOX2, DENND11, MPDZ, DGKI, KRTAP13-1, NSD3, TENT5C, PREX2, KDM6B, SLC30A10, PGAP1,
RABGAP1L, MATR3, RBM5, RYR2, OGT, KCNE4, ATP13A4, SMG1, TP53BP1, GRIA2, CTC-470E21.1, CSMD3, ZKSCAN8, RP11-667F9.1, NUMA1, ZNF638, FAM241A, BAZ2B, KIF5C, ADGRV1, NRSN1, NDST3, HUWE1, KDM3A, SYNE1,
SPTAN1, MTMR3, ARHGAP5, SGIP1, AFF2, SPTBN1, PBX1, WDPCP, VPS13A, KANSL1L, KAT6A, GRIK2, RPAP2, KMT2A, RP11-797H7.1, AKAP13, SCRT2, UNC79, HRK, SPDYC, PAK3, ELMO2P1, FNBP1L, AP000769.1, UTRN,
KIAA1328, AC090625.1, KCNA4, PARGP1, YLPM1, CAMSAP2, GYPE, CHD6, MYCBP2, MBD5, KPNA5, GPATCH2L, DOCK7, KIAA1549, ATM, RPL13AP5, TCF20, RUFY3, ZDBF2, RAPGEF2, EIF4B, DMXL1, GPC2, COPS8P2, RFX3,
CDKL5, AKAP5, MYORG, ARAP2, DOCK4, ZNF407, HIPK3, ATP8A1, FAM169A, LMBR1L, DCHS1, DGKH, TET2, PPP1R9A, OR51B4, TOP2B, MYO9A, LDB1, ARHGAP35, OBSCN, LRP8, C2CD5, TAS2R13, LRP6, SETBP1,
ARPP21, TUBB2B, ZMYM2, HTR2C, SMPD3, RP3-363L9.1, ZSCAN30, NOVA2, MOB1B, SORBS1, CPEB4, KDM3B, TCAF1, VPS13B, GPR149, TMEM182, RORA, CELSR3, SMG1P3, FRYL, ZMYM4, ERCC6, ERBIN, GTF2IP4, RGS8,
GABRA4, NTRK3, ZNF37BP, CFLAR, RABGAP1, CYLD, NREP, DICER1, CELF3, VPS13D, HBM, CH17-39B16.5, CRYBG3, BMPR2, PFKFB2, ANKRD20A4P, WNK1, FSIP2, ANKRD17, FRY, HNRNPDL, ANO3, CCSAP, GUCY1A2, TBCK

Transcription factor: PHF21A (PHD finger protein 21A)
